Organism: Homo sapiens
Source: Harmonizome dataset HMDB Metabolites of Enzymes
Set type: metabolite
Association: protein-metabolite associations by manual literature curation
Measurement: association by literature curation

Genes (34):
PNLIPRP1 LIPF PNLIPRP2 CPT2 CD36 APOA5 DGAT2 PLB1 CPT1B PNPLA4 LPL APOA4 CETP MOGAT3 PNPLA3 MOGAT2 LIPE PNLIP SLC27A1 CES1 APOE DGAT1 MTTP MOGAT1 APOB
MGLL APOC3 CPT1A APOA1 LIPG LIPA CEL P4HB LIPC

Gene set: TG(14:0/20:2n6/20:4(5Z,8Z,11Z,14Z))
Link: http://www.hmdb.ca/metabolites/HMDB42590
